GO term: glyoxylate reductase activity
Species: Xenopus tropicalis
Database: Gene Ontology annotations
Description: Catalysis of the reaction: glycolate + NAD(P)+ = glyoxylate + NAD(P)H.
Identifier: GO:0106345
Parent terms: is a oxidoreductase activity, acting on the CH-OH group of donors, NAD or NADP as acceptor
Child terms with annotated genes: glyoxylate reductase (NADPH) activity (4)
Aspect: molecular function
Evidence codes: IEA electronic annotation

Genes annotated directly: enables, IEA (4):
- grhpr (glyoxylate reductase/hydroxypyruvate reductase, gene 1)
- grhpr.2 (glyoxylate reductase/hydroxypyruvate reductase, gene 2)
- LOC100498522 (probable 2-ketogluconate reductase)
- LOC594879 (glyoxylate reductase/hydroxypyruvate reductase-like protein)
